insulin binding
Sus scrofa, Gene Ontology annotations

Binding to insulin, a polypeptide hormone produced by the islets of Langerhans of the pancreas in mammals, and by the homologous organs of other organisms.

Identifier: GO:0043559
Parent terms: is a protein binding; is a peptide hormone binding
Aspect: molecular function
Evidence codes: IEA electronic annotation

Genes annotated directly (2):
- C2CD2L (C2CD2 like): enables, IEA
- PIK3R1 (phosphoinositide-3-kinase regulatory subunit 1): enables, IEA
